Organism: Homo sapiens
Source: Harmonizome dataset DisGeNET Gene-Phenotype Associations
Set type: phenotype
Association: gene-phenotype associations curated from genetic association studies
Measurement: genetic association by data aggregation from genome-wide association and other genetic association studies

Genes (49):
AKT1, AMPD1, APAF1, AR, CBLB, CFL1, CHUK, CITED2, COL1A2, CRHR2, CTNNB1, CTSL, DAG1, DMD, ENDOG, FBXO32, FHL1, FOXO1, GH1, GHR, GSK3B, HSF1, HSP90AB1, IGF1, IKBKB,
KCNH2, MSTN, MTMR4, MTOR, MUSK, MYOT, NAIP, NEDD4, NR3C1, PRKAR1A, RELB, RPS6KB1, SERPINE1, SGCA, SMN1, SOD1, TFRC, TGIF1, TIMM23, TNF, TOMM20, TRIM63, TTPA, WWTR1

Set: Muscular Atrophy
Link: https://www.disgenet.org/browser/0/1/0/C0026846
